GOBP_NEUROBLAST_DIFFERENTIATION
Mus musculus, MSigDB 2026.2.Mm, GO biological process

neuroblast differentiation

Exact source: GO:0014016

Members (5):
- Ascl1 (achaete-scute family bHLH transcription factor 1)
- Bche (butyrylcholinesterase)
- Nfix (nuclear factor I/X)
- Six3 (sine oculis-related homeobox 3)
- Tafa1 (TAFA chemokine like family member 1)
